positive regulation of ovulation
Caenorhabditis elegans, Gene Ontology annotations

Any process that activates or increases the frequency, rate or extent of ovulation, the release of a mature ovum/oocyte from an ovary.

Identifier: GO:0060279
Parent terms: is a positive regulation of multicellular organismal process; is a regulation of ovulation; is a positive regulation of reproductive process
Regulates: positively regulates ovulation
Aspect: biological process
Evidence codes: IMP mutant phenotype

Genes annotated directly (7):
- deb-1 (Vinculin): involved in, IMP PMID:17326220
- lin-3 (EGF-like domain-containing protein;Protein lin-3): involved in, IMP PMID:11702779
- myo-3 (Myosin-3): involved in, IMP PMID:17326220
- pat-3 (Integrin beta pat-3): involved in, IMP PMID:17326220
- pezo-1 (Piezo-type mechanosensitive ion channel component 1): involved in, IMP PMID:32490809
- unc-15 (Paramyosin): involved in, IMP PMID:17326220
- unc-52 (Basement membrane proteoglycan;Basement membrane-specific heparan sulfate proteoglycan core protein;Ig-like domain-containing protein): involved in, IMP PMID:17326220
